GO term: negative regulation of dendrite morphogenesis
Species: Macaca mulatta
Database: Gene Ontology annotations
Description: Any process that stops, prevents, or reduces the frequency, rate or extent of dendrite morphogenesis.
Identifier: GO:0050774
Synonyms: down regulation of dendrite morphogenesis; down-regulation of dendrite morphogenesis; downregulation of dendrite morphogenesis
Parent terms: is a negative regulation of cell projection organization; is a regulation of dendrite morphogenesis; is a negative regulation of neurogenesis
Regulates: negatively regulates dendrite morphogenesis
Aspect: biological process
Evidence codes: IEA electronic annotation

Genes annotated directly (3):
- DPYSL5 (dihydropyrimidinase like 5): involved in, IEA
- GORASP1 (golgi reassembly stacking protein 1): involved in, IEA
- RAPGEF2 (Rap guanine nucleotide exchange factor 2): involved in, IEA
